Organism: Macaca mulatta
Source: Gene Ontology annotations
Aspect: molecular function
Evidence codes: IEA electronic annotation

Genes annotated directly (1):
- TRMT2A (tRNA methyltransferase 2 homolog A): enables, IEA

Further genes annotated to more specific terms (5):
- COQ5 (coenzyme Q5, methyltransferase)
- TRMT2B (tRNA methyltransferase 2 homolog B)
- NSUN2 (NOP2/Sun RNA methyltransferase 2)
- NOP2 (NOP2 nucleolar protein)
- NSUN5 (NOP2/Sun RNA methyltransferase 5)

GO term: C-methyltransferase activity
Catalysis of the transfer of a methyl group to the carbon atom of an acceptor molecule.
Identifier: GO:0008169
Parent terms: is a methyltransferase activity
Child terms with annotated genes: 2-methoxy-6-polyprenyl-1,4-benzoquinol methyltransferase activity (1); rRNA (cytosine-C5-)-methyltransferase activity (3); rRNA (uridine-C5-)-methyltransferase activity (1)
